Organism: Homo sapiens
Source: Alliance of Genome Resources disease annotations
Evidence codes: IAGP association of genotype and phenotype

Associated genes (1):
- IL1RAPL1 (interleukin 1 receptor accessory protein like 1): implicated, IAGP

Disease: non-syndromic X-linked intellectual disability 21
A non-syndromic X-linked intellectual disability characterized by a spectrum of cognitive neurologic impairments ranging from moderate mental retardation to high-functioning autism that has material basis in hemizygous mutation in the IL1RAPL1 gene on chromosome Xp21.3-p21.2.
Identifier: DOID:0112022
Synonyms: INTELLECTUAL DISABILITY, X-LINKED 21; MRX21; MRX34; XLID21; X-linked intellectual developmental disorder 21; X-linked mental retardation 21
Parent terms: is a non-syndromic X-linked intellectual disability; is a X-linked recessive disease
